Organism: Mus musculus
Source: miEAA, GO Annotations mature

microRNAs (1):
mmu-miR-155-5p

microRNA set: positive regulation of T cell activation (GO:0050870)
